# positive regulation of release of cytochrome c from mitochondria

Organism: Drosophila melanogaster
Source: Gene Ontology annotations
Aspect: biological process
Evidence codes: IDA direct assay; ISS sequence or structural similarity

Any process that increases the rate, frequency or extent of release of cytochrome c from mitochondria, the process in which cytochrome c is enabled to move from the mitochondrial intermembrane space into the cytosol, which is an early step in apoptosis and leads to caspase activation.

Genes annotated directly (2):
- CG9231 (uncharacterized protein): involved in, ISS
- grim (grim): involved in, IDA PMID:12093734

Identifier: GO:0090200
Parent terms: is a positive regulation of organelle organization; is a regulation of release of cytochrome c from mitochondria
Regulates: positively regulates release of cytochrome c from mitochondria
